microRNA set: seminiferous tubule development (GO:0072520)
Species: Mus musculus
Database: miEAA, GO Annotations indirect mature

microRNAs (27):
mmu-miR-122-5p, mmu-miR-124-3p, mmu-miR-136-5p, mmu-miR-146b-5p, mmu-miR-149-5p, mmu-miR-15a-5p, mmu-miR-1a-3p, mmu-miR-223-3p, mmu-miR-23b-3p, mmu-miR-24-3p, mmu-miR-26a-5p, mmu-miR-27b-3p, mmu-miR-301b-3p, mmu-miR-3097-3p, mmu-miR-324-3p, mmu-miR-340-5p, mmu-miR-3473c, mmu-miR-3473d, mmu-miR-34b-5p, mmu-miR-466l-3p, mmu-miR-503-5p, mmu-miR-509-5p, mmu-miR-541-5p, mmu-miR-544-5p, mmu-miR-674-5p,
mmu-miR-713, mmu-miR-717
